# MP_DECREASED_CALCIUM_LEVEL

Organism: Mus musculus
Source: MSigDB 2026.2.Mm, Mammalian Phenotype Ontology

reduction in the concentration of calcium in the body or bodily fluids

Members (211):
Arhgap22, Eps8l2, Tnfrsf1a, Mmp15, Tubal3, Alb, Fam43a, Sag, Reps2, Zzef1, Art1, Zfyve26, Bloc1s4, Fbxo10, Adgrb3, Mynn, Tldc2, Abhd8, Agpat1, Clk1, Sun5, Wbp1l, Wwox, Kin, Pdgfrl,
Gnas, Tspan7, Rint1, Rogdi, Peds1, Adipor1, Lrrfip1, Kctd9, Rin3, Trpv5, Ppp3ca, Slc34a2, U2af2, Pld4, Mrps25, Tarbp1, Lrrc78, Ctso, Ubp1, Neil2, Il2ra, Vdr, Tmem254, S100a16, Man2a1,
Necap2, Wdr38, Sec31b, Eif4e3, Cacna2d3, Celf4, Aurkaip1, Shank3, Lypla1, Grid1, Dbn1, Kank1, Hlcs, Rgl3, Etv6, Dpp8, Col16a1, Cldn4, Ccdc78, Rpia, Papola, Cnih2, Kcnj10, Bcl7c, Gna11,
Vkorc1l1, Phex, Pold4, Tmco6, Lmnb1, Chd7, Rras, Zscan10, Klf12, Cd200, C2cd2, Scgb1a1, Tex261, Gpcpd1, Pmepa1, AU021092, Tial1, Ermp1, Stk39, Hspb1, Orai1, Gcm2, Tnfsf11, Oaz2, Jakmip2,
Prpf6, Rreb1, Nlrp2, 4931429L15Rik, Sidt2, Rnf180, Hibadh, Pcsk5, Ensa, Prom2, Itgb3, Pbld1, Pak6, Stim1, Tgif2, Pik3cg, Slc12a3, Rpap3, Lrrc8c, Mstn, Eid2b, Fcer1g, Akap9, Akap7, Zfand3,
Fam20c, Rab19, Cracdl, Tcirg1, Wdr73, Il6st, Gpr63, Adgrl3, Nedd1, Pla2g4e, Snx10, Atp2b1, Cdh18, Bhlhe40, Slc4a11, Baiap2, Tctn3, Arl5c, Specc1l, Nsl1, Tmem100, Sik3, Stxbp4, Chaf1b, Gnb1l,
Acy3, Cpeb4, Cpap, Plvap, Casr, Atp6v1b1, Rwdd2a, Rbmx, Six1, Rgp1, Ldlrad1, Peak1, Znhit6, Kctd5, Ash2l, Pygm, Frmd4a, Gopc, Dpf3, Ndrg3, Tex2, Mybph, Mab21l2, Pitpnm1, Fgf13,
Tcea2, Scoc, Pkp4, Tmem263, Acbd5, Gpr4, Slc38a10, Ptgs2, Deup1, Rapgef4, Mmaa, Hnrnpab, Dnah1, Col17a1, Abcb4, Gulo, Dnajc2, Ctsa, Neurod2, Akr1b1, Cyb561, Dmp1, Krt7, Trmt2a, Cenpo,
Med11, Abcc5, Tfap2b, Pth, Slc2a12, Fam222a, Mgat2, Clock, Fryl, Cdh23, Cyp27b1

Exact source: MP:0014538
